Set: motor neuron disease
Species: Homo sapiens
Database: Harmonizome dataset GAD Gene-Disease Associations
Description: A neurodegenerative disease that is located_in the motor neurones. (Human Disease Ontology, DOID_231)
Set type: disease
Association: gene-disease associations curated from genetic association studies
Measurement: genetic association by data aggregation from genome-wide association and other genetic association studies

Genes (8):
CHRNA3 CHRNA4 CHRNB4 GSTM1 GSTT1 NEFH SMN1 SMN2
